# PMC3664578-pone.0064868.s002.xlsx-Table 7-Signature 92 Genes Up In HRS V Centrocyte N 1747 Up In LCL V GC B Cells N 2084 Down By IL4 N 484

Organism: Homo sapiens
Source: Enrichr library Rummagene signatures
Set type: gene sets mined from supplementary tables of open-access papers
Resource: https://rummagene.com/

Labelled up (94):
ADGRE1 ANXA2 ANXA2P2 APOL1 APOL2 APOL3 APOL4 ATF3 BBIP1 BCL2L14 BHLHE40 BLVRA CCL4 CCL4L1 CCL4L2 CCND2 CCR7 CD274 CDKN1A CFLAR CYFIP1 DDIT4 DTX3L DUSP4 ETV6
FBXO6 FLOT1 GIMAP6 GLUL GNA15 GNPDA1 HAVCR2 HDGFL3 IFI30 IFI35 IFIT3 IFITM1 IFITM2 IFITM3 IL1R2 IL2RB IL6R IPCEF1 IRF2BP2 ISG15 KDSR KSR1 LACTB LAG3 LAMP3
LAP3 LGALS3 LGMN LITAF LUZP1 MAFF MB21D2 MSRB2 MT1X MT2A MVP NOL3 OASL OPTN OXNAD1 PAM PERP PLGRKT PPIF PSME2 RAB13 RBCK1 RHEBL1 RORA SAMHD1
SLAMF1 SLAMF7 SNX9 SOCS2 SPATS2L SQOR SRGN STAT1 STAT3 TAP1 TNFRSF1A TNFRSF1B TNFSF13B TNIK TRAF1 UBE2L6 WARS1 ZBTB32 ZNRF1

Study: PMC3664578
